Lederbergvirus Sf6: curated Gene Ontology annotations
Source: UniProt-GOA
Evidence codes: IDA direct assay; IPI physical interaction

endo-1,3-alpha-L-rhamnosidase activity (molecular function, GO:0052775)
- Q9XJP3 (Tail spike protein): enables, IDA PMID:12424253

identical protein binding (molecular function, GO:0042802)
- 1 (Gene 1 protein): enables, IPI with UniProtKB:Q716H4 PMID:20133842

symbiont entry into host (biological process, GO:0044409)
- Q9XJP3: involved in, IDA PMID:6284

symbiont genome ejection through host cell envelope, short tail mechanism (biological process, GO:0099002)
- 7 (Gene 7 protein): involved in, IDA PMID:29279385

virion attachment to host cell (biological process, GO:0019062)
- Q9XJP3: involved in, IDA PMID:18462681

virus tail, fiber (cellular component, GO:0098024)
- Q9XJP3: located in, IDA PMID:18462681
